Compound: PD181363
Species: Homo sapiens
Database: Probes & Drugs

Targets (16):
- GABRA1 (gamma-aminobutyric acid type A receptor subunit alpha1): biochemical pActivity 5.11
- GABRA2 (gamma-aminobutyric acid type A receptor subunit alpha2): biochemical pActivity 5.11
- GABRA3 (gamma-aminobutyric acid type A receptor subunit alpha3): biochemical pActivity 5.11
- GABRA4 (gamma-aminobutyric acid type A receptor subunit alpha4): biochemical pActivity 5.11
- GABRA5 (gamma-aminobutyric acid type A receptor subunit alpha5): biochemical pActivity 5.11
- GABRA6 (gamma-aminobutyric acid type A receptor subunit alpha6): biochemical pActivity 5.11
- GABRB1 (gamma-aminobutyric acid type A receptor subunit beta1): biochemical pActivity 5.11
- GABRB2 (gamma-aminobutyric acid type A receptor subunit beta2): biochemical pActivity 5.11
- GABRB3 (gamma-aminobutyric acid type A receptor subunit beta3): biochemical pActivity 5.11
- GABRD (gamma-aminobutyric acid type A receptor subunit delta): biochemical pActivity 5.11
- GABRE (gamma-aminobutyric acid type A receptor subunit epsilon): biochemical pActivity 5.11
- GABRG1 (gamma-aminobutyric acid type A receptor subunit gamma1): biochemical pActivity 5.11
- GABRG2 (gamma-aminobutyric acid type A receptor subunit gamma2): biochemical pActivity 5.11
- GABRG3 (gamma-aminobutyric acid type A receptor subunit gamma3): biochemical pActivity 5.11
- GABRP (gamma-aminobutyric acid type A receptor subunit pi): biochemical pActivity 5.11
- GABRQ (gamma-aminobutyric acid type A receptor subunit theta): biochemical pActivity 5.11
